# box C/D snoRNA processing (GO:0034963)

Organism: Saccharomyces cerevisiae
Source: YeastEnrichr library GO Biological Process 2018
Set type: genes annotated to a Gene Ontology biological process

Genes (12):
- NOP1 (rRNA methyltransferase NOP1)
- POP1 (ribonuclease P/MRP protein subunit POP1)
- POP3 (Pop3p)
- POP4 (RNase P/RNase MRP complex subunit)
- POP5 (RNA-binding protein POP5)
- POP6 (ribonuclease P/MRP protein subunit POP6)
- POP7 (ribonuclease P/MRP protein subunit POP7)
- POP8 (ribonuclease P)
- PXR1 (telomerase inhibitor)
- RNT1 (ribonuclease III)
- RPP1 (RNA-binding RNA processing protein RPP1)
- RPR2 (ribonuclease P protein subunit RPR2)
